GO term: dTMP biosynthetic process
Species: Sus scrofa
Database: Gene Ontology annotations
Description: The chemical reactions and pathways resulting in the formation of dTMP, deoxyribosylthymine monophosphate (2'-deoxyribosylthymine 5'-phosphate).
Identifier: GO:0006231
Synonyms: dTMP anabolism; dTMP biosynthesis; dTMP formation; dTMP synthesis
Parent terms: is a pyrimidine deoxyribonucleoside monophosphate biosynthetic process; is a pyrimidine deoxyribonucleotide biosynthetic process; is a dTMP metabolic process
Child terms with annotated genes: dTMP salvage (1)
Aspect: biological process
Evidence codes: IBA biological aspect of ancestor; IEA electronic annotation

Genes annotated directly (4):
- DCTD (dCMP deaminase): involved in, IBA
- TYMS (thymidylate synthetase): involved in, IEA; IBA
- DUT (deoxyuridine triphosphatase): involved in, IEA
- RRM1 (ribonucleotide reductase catalytic subunit M1): involved in, IEA

Further genes annotated to more specific terms (1):
TK1
